Gene list: CROCC
Species: Homo sapiens
Database: Enrichr library BioPlex 2017
Set type: proteins that physically interact with the named protein or belong to its complex
Resource: http://bioplex.hms.harvard.edu/

Genes (14):
- SRBD1 (S1 RNA binding domain 1)
- PUSL1 (pseudouridine synthase like 1)
- TGFBRAP1 (transforming growth factor beta receptor associated protein 1)
- GIT1 (GIT ArfGAP 1)
- UBR2 (ubiquitin protein ligase E3 component n-recognin 2)
- CROCCP2 (CROCC pseudogene 2)
- SCOC (short coiled-coil protein)
- SCGN (secretagogin, EF-hand calcium binding protein)
- UBR1 (ubiquitin protein ligase E3 component n-recognin 1)
- XBP1 (X-box binding protein 1)
- ZYG11B (zyg-11 family member B, cell cycle regulator)
- TPM1 (tropomyosin 1)
- RALBP1 (ralA binding protein 1)
- PEX14 (peroxisomal biogenesis factor 14)
